olfactory nerve
Homo sapiens, Harmonizome dataset TISSUES Text-mining Tissue Protein Expression Evidence Scores

Collective term denoting the numerous olfactory filaments: slender fascicles each composed of the thin, unmyelinated axons of 8 to 12 of the bipolar olfactory receptor cells in the olfactory portion of the nasal mucosa; the olfactory filaments pass through the cribriform plate of the ethmoid bone and enter the olfactory bulb, where they terminate in synaptic contact with mitral cells, tufted cells, and granule cells. (BRENDA Tissue and Enzyme Source Ontology, BTO_0003648)

Set type: tissue
Association: protein-tissue associations from automated text-mining of biomedical literature
Measurement: association by text-mining

Genes (166):
AGAP2, GNRH1, TH, DHX29, CALB1, NCAM1, NGFR, SERPINE2, ANOS1, ANO8, CALB2, NGF, MAP1B, SCRG1, NPY, GRM1, IGSF8, TNFRSF19, ADAM21, GAP43, TMTC1, DYNLT4, PSMB4, ANO3, EFEMP1,
NRCAM, EPHA5, CDH2, KIF14, TNC, GAD2, SYP, TAC1, AK3, ISL2, ACP2, ENO2, HOXD8, RTN3, GFAP, DDX24, SYNPR, NEU4, ANO6, ERBB4, CACNA1B, KIRREL3, FGFR1, NOCT, SEMA3A,
FIG4, QPRT, KLK15, PTPRZ1, HOXC4, LAMB2, BDNF, GNRH2, PVALB, HOMER2, DARS1, NRG2, MAP6, ST8SIA2, TECTA, LCMT2, NRP1, FGF8, NRG1, MARCHF7, DECR1, HSPA9, MCM8, GRIA1, ACHE,
RCVRN, CNTNAP2, LAMA2, GJD2, GRIK1, CNGA3, TRPM8, INA, OPRL1, NRTN, APOE, PRNP, DVL3, CNP, SCN1B, CNTN2, CHAT, NT5C1A, CNTF, SH3GL2, ELAVL3, PAX6, KIRREL1, PROKR2, ERBB3,
DBH, ELSPBP1, ADCY2, FN1, LGALS1, GRIA4, AK2, FGF2, SOX10, FUT1, MAOB, SCGN, ANXA3, EFNA2, TRPA1, PLXNA1, AQP4, MAOA, DVL2, RGMB, GDNF, DCX, SALL1, PTN, TRAF2,
NPS, EMX1, CCK, APLP2, PNOC, ADAM2, DPYSL2, EPHA7, ARTN, CXCL2, CDH4, CALM3, CALM2, CALM1, STMN2, NTRK1, MNX1, SLC29A2, HVCN1, VIM, CHRNA4, MLN, LHX2, AK1, AQP1,
SST, RORA, MAP2, SDF4, IGF1, KCNN3, NPAT, CA14, NAA50, SRRM1, AIF1, LMAN1, XPNPEP1, GAD1, TRIM37, GLB1
